Organism: Homo sapiens
Source: miEAA, miRTarBase mature

microRNAs (1):
hsa-miR-142-3p

microRNA set: RAB39A
